Organism: Homo sapiens
Source: Gene Ontology annotations
Aspect: molecular function
Evidence codes: IBA biological aspect of ancestor; IDA direct assay; IEA electronic annotation; IPI physical interaction; ISS sequence or structural similarity; NAS non-traceable author statement

Genes annotated directly (12):
- CBX1 (chromobox 1): enables, IPI with KMT5C PMID:19486527
- CBX3 (chromobox 3): enables, IPI with KMT5C PMID:19486527
- CTNNB1 (catenin beta 1): enables, ISS (occurs in nucleus; occurs in embryonic stem cell; has input SETD1A); IEA
- HSP90AB1 (heat shock protein 90 alpha family class B member 1): enables, IPI with SMYD2 PMID:24880080
- LCOR (ligand dependent nuclear receptor corepressor): enables, IPI with EZH2 PMID:29628311; IPI with EHMT2 PMID:29628311; IPI with EHMT1 PMID:29628311; IEA
- LCORL (ligand dependent nuclear receptor corepressor like): enables, IPI with EZH2 PMID:29628311; IEA
- NOP56 (NOP56 ribonucleoprotein): enables, IPI with FBL PMID:17636026
- PHF1 (PHD finger protein 1): enables, IPI with EZH2 PMID:29628311
- PRDM12 (PR/SET domain 12): enables, IDA PMID:26005867; IBA
- PRDM4 (PR/SET domain 4): enables, NAS PMID:23048031; IEA
- RESF1 (retroelement silencing factor 1): enables, IBA
- WIZ (WIZ zinc finger): enables, IPI with EHMT2, EHMT1 PMID:16702210; IEA

Genes annotated directly: enables, IEA (5):
GATA3, PAXBP1, PRDM1, PRDM14, ZNF335

GO term: histone methyltransferase binding
Binding to a histone methyltransferase enzyme.
Identifier: GO:1990226
Parent terms: is a enzyme binding
